# Intrahepatic bile duct cysts

Organism: Homo sapiens
Source: Human Phenotype Ontology gene annotations

The presence of cyst of the intrahepatic bile duct.

Genes with this phenotype in their diseases (1):
- MED12 (mediator complex subunit 12): cholestasis-pigmentary retinopathy-cleft palate syndrome (OMIM:301068, 1/4)

Identifier: HP:0005209
Parent terms: is a Abnormal intrahepatic bile duct morphology
